Organism: Homo sapiens
Source: Probes & Drugs

Targets (5):
- HPGD (15-hydroxyprostaglandin dehydrogenase): biochemical pActivity 4.6
- HSD17B10 (hydroxysteroid 17-beta dehydrogenase 10): biochemical pActivity 4.6
- LEF: biochemical pActivity 5.0
- LMNA (lamin A/C): biochemical pActivity 4.45
- TSHR (thyroid stimulating hormone receptor): biochemical pActivity 5.1

Compound: WAY-632323
